Lymphoproliferative Disorder of the Skin
Homo sapiens, DisGeNET, all sources

UMLS: C1333177
Class: Neoplastic Process

Score below 0.1, mostly text-mined (75):
GPT THPO ALB AFP BCL2 CYP3A4 F2 IL6 ABCB4 ADH1B ADH1C ANGPT2 AOC2 CASP3 TNFRSF8 CEACAM5 CEACAM3 CEACAM7 CLTC CRP CSF2 CCN2 CYP1A2 CYP2C19 CYP2C9
DLAT DNMT1 ELANE SERPINB1 GSK3B GSTT1 HLA-DRB1 HMGB1 IFI27 IGF1 IGF1R IGF2 IL2 CXCL8 IL10 KRT18 LGALS3BP MLH1 MMP9 MPL MRC1 MSH2 OGG1 SERPINA1 PSG2
RBP4 SERPINB3 CCL5 SLC2A1 SLC4A1 SPP1 TAP2 TGFB1 TNF VDR AOC3 ADIPOQ CHST3 APPBP2 GNLY FSTL1 GDE1 HAMP SLC26A6 GGTLC1 NLRP3 RBM45 SLC36A1 MIR331 LOC102724197
